Disease: peroxisome biogenesis disorder 10B
Species: Rattus norvegicus
Database: Rat Genome Database disease ontology annotations
Description: A peroxisomal biogenesis disorder that is characterized by the overlapping phenotypes of neonatal adrenoleukodystrophy and infantile Refsum disease and that has material basis in compound heterozygous mutation in the PEX3 gene on chromosome 6q24.
Identifier: DOID:0081440
Synonyms: PBD10B
Parent terms: is a autosomal recessive disease; is a peroxisomal biogenesis disorder
Evidence codes: ISO sequence orthology

Genes annotated directly (1):
- Pex3 (peroxisomal biogenesis factor 3): ISO from OMIM; ISO from ClinVar PMID:25741868
